Activated T cell, Intestine
Homo sapiens, CellMarker 2.0

Cell Ontology: CL:0000084
Papers: Vedolizumab is associated with changes in innate rather than adaptive immunity in patients with inflammatory bowel disease. Gut 2019 (PMID 29730603)
Tissue: Intestine
Condition: normal

Marker genes (1):
- IL2RA (interleukin 2 receptor subunit alpha): reported as CD25; experiment (PMID 29730603)
